# CD225/Dispanin family

Organism: Homo sapiens
Source: Harmonizome dataset InterPro Predicted Protein Domain Annotations
Set type: protein domain
Association: protein-protein domain associations by sequence similarity to domain signatures
Measurement: association by computational motif search

Genes (12):
- TMEM233 (transmembrane protein 233)
- IFITM1 (interferon induced transmembrane protein 1)
- TMEM91 (transmembrane protein 91)
- TRARG1 (trafficking regulator of GLUT4 (SLC2A4) 1 (gene/pseudogene))
- PRRT2 (proline rich transmembrane protein 2)
- IFITM3 (interferon induced transmembrane protein 3)
- SYNDIG1 (synapse differentiation inducing 1)
- IFITM5 (interferon induced transmembrane protein 5)
- IFITM10 (interferon induced transmembrane protein 10)
- PRRT1 (proline rich transmembrane protein 1)
- IFITM2 (interferon induced transmembrane protein 2)
- SYNDIG1L (synapse differentiation inducing 1 like)

Link: https://www.ebi.ac.uk/interpro/entry/IPR007593
